PMC6705839 F3
Homo sapiens, Enrichr library PFOCR Pathways 2023

Study: PMC6705839
Set type: genes read from a pathway figure of a published paper
Resource: https://pfocr.wikipathways.org/

Genes (22):
CDK2 CDK1 MCM3 PCNA SKP2 CDC25A SMAD2 MDM2 E2F1 BUB3 SMC3 RAD21 DBF4 CDC20 SMAD3 E2F4 SMAD4 CDK7 GSK3B PLK1 ORC2 CDC7
